Transcription factor: HOXB9 (homeobox B9)
Species: Homo sapiens
Database: DoRothEA, low-confidence levels D and E
Confidence scale: A (highest, curated) to E (lowest, predicted from motifs or co-expression)

Confidence E, positive mode of regulation (22):
MYOD1, DMRT3, ADAM30, HOXA9, CHP2, TRABD2A, SLCO1B1, PRAME, HOXB8, LCE1D, UGT8, HOXB5, HOXB6, HOXA6, FOXA3, SERPINA7, MS4A8, HOXB7, HOXA13, EMCN, MYB, NCAM1
